# abnormal skin adnexa morphology

Organism: Mus musculus
Source: Mouse Genome Informatics, Mammalian Phenotype annotations of single-gene genotypes
Further genes annotated only to more specific terms: 1663

any structural anomaly of the tissue or structures associated with or embedded in the skin such as hair and hair follicles, sweat glands, sebaceous glands and claws or nails

Genes whose perturbation gives this phenotype (5):
- Cd109 (CD109 antigen): Cd109<tm1Mat>/Cd109<tm1Mat> PMID:22846721
- Enpp1 (ectonucleotide pyrophosphatase/phosphodiesterase 1): Enpp1<asj>/Enpp1<asj> PMID:23798568
- Gsdma3 (gasdermin A3): Gsdma3<Ae>/Gsdma3<+> PMID:22155111
- Lrig1 (leucine-rich repeats and immunoglobulin-like domains 1): Lrig1<tm1a(EUCOMM)Wtsi>/Lrig1<tm1a(EUCOMM)Wtsi> PMID:24652767
- Twist2 (twist basic helix-loop-helix transcription factor 2): Twist2<tm1(cre)Dor>/Twist2<tm1(cre)Dor> PMID:20691403

Identifier: MP:0010678
Synonyms: abnormal skin accessory structure morphology; abnormal skin appendage morphology
Parent terms: is a integument phenotype
Child terms with annotated genes: abnormal coat/ hair morphology (1167); abnormal nail morphology (49); abnormal mammary gland morphology (207); abnormal sweat gland morphology (8); abnormal vibrissa morphology (228); abnormal hypodermis morphology (184); abnormal vibrissa follicle morphology (11); swellings (1); abnormal skin adnexa development (178); abnormal pilosebaceous unit morphology (232)
